Gene list: MP_PREFERENCE_FOR_ADDICTIVE_SUBSTANCE
Species: Mus musculus
Database: MSigDB 2026.2.Mm, Mammalian Phenotype Ontology
Description: strong predilection for an addictive substance
Exact source: MP:0002553

Members (14):
Ccl2, Crhr1, Eps8, Faah, Gabrb1, Gpr26, Grm2, Hcrtr1, Prkcg, Slc29a1, Slc6a1, Taar1, Trpv1, Unc79
